H3K27ac_CD8 Naive Primary Cells (part 2 of 2)
Homo sapiens, Harmonizome dataset Roadmap Epigenomics Histone Modification Site Profiles

Set type: histone modification site profile
Association: gene-histone modification site profile associations by modification of histone near gene in cell or tissue
Measurement: histone DNA-binding by ChIP-seq

Genes, continued:
MZT2B N4BP2 N4BP2L1 NAA35 NAA40 NAA60 NAA80 NAB1 NABP1 NACC2 NADSYN1 NAE1 NAF1 NAGA NANP NAP1L2 NAP1L3 NAPA NAPEPLD NAPRT NARF NARS2 NAT14 NATD1 NBAS
NBEAL1 NBR1 NBR2 NCAPD3 NCAPG2 NCAPH2 NCBP3 NCDN NCK1 NCKAP5L NCKIPSD NCLN NCOA2 NCOA5 NCR1 NDFIP2 NDRG1 NDRG3 NDUFA1 NDUFA10 NDUFA11 NDUFA13 NDUFA2 NDUFA3 NDUFA5
NDUFA6 NDUFA7 NDUFA8 NDUFAB1 NDUFAF1 NDUFAF2 NDUFAF3 NDUFAF6 NDUFAF8 NDUFB1 NDUFB11 NDUFB2 NDUFB3 NDUFB5 NDUFB9 NDUFC1 NDUFS3 NDUFS7 NDUFS8 NDUFV3 NEIL2 NEIL3 NEK10 NEK11 NEK2
NEK4 NELFA NELFB NEMP1 NEMP2 NENF NEO1 NEU1 NF1 NFATC2IP NFE2L1 NFIC NFKBIB NFRKB NFX1 NFYC NGDN NGLY1 NHEJ1 NHLRC2 NIBAN2 NICN1 NIF3L1 NIFK NIPA1
NIPSNAP2 NIPSNAP3A NIT2 NKAP NKAPD1 NKIRAS1 NKIRAS2 NKRF NKX3-1 NLE1 NLRX1 NMB NME1 NME1-NME2 NME2 NME9 NMNAT1 NMT2 NOC2L NOC4L NOD1 NOL10 NOL11 NOLC1 NOM1
NOP10 NOP16 NOP2 NOP53 NOP9 NOTCH1 NOTCH2 NOTCH2NLA NPC1 NPHP3 NPHP3-ACAD11 NPHP3-AS1 NPL NPRL3 NQO1 NQO2 NR1H2 NR2C1 NR2C2 NR3C1 NR4A3 NRAS NRBP1 NRDE2 NSD2
NSD3 NSDHL NSL1 NSMAF NSMCE1 NSMCE3 NSMCE4A NSRP1 NSUN2 NSUN5 NT5C3A NT5C3B NT5DC1 NT5DC3 NTAN1 NTAQ1 NTHL1 NTPCR NTRK1 NUBP1 NUBP2 NUBPL NUDC NUDCD3 NUDT1
NUDT12 NUDT13 NUDT15 NUDT16 NUDT16L1 NUDT18 NUDT19 NUDT2 NUDT21 NUDT3 NUDT7 NUDT8 NUMA1 NUMB NUP107 NUP133 NUP155 NUP188 NUP205 NUP35 NUP58 NUP62 NUP85 NUSAP1 NVL
NXPE3 NXT1 OAS2 OAS3 OAT OBI1 OCEL1 OCIAD1 ODAD3 ODAD4 ODC1 OFD1 OGDH OIP5 OLA1 OPA1 OPA3 OPTN OR4D1 ORC1 ORC2 ORC3 ORC4 ORMDL1 ORMDL2
OS9 OSCP1 OSGEPL1 OSM OSTC OSTM1 OTUD1 OTULINL OVCA2 OXCT1 OXLD1 P2RX4 P2RY14 P3H1 PABPC1L PACC1 PACRGL PACS1 PACS2 PAICS PAIP2B PAK1 PAK4 PALB2 PALS1
PALS2 PAM16 PANX1 PAPOLG PAQR3 PARD6B PARK7 PARL PARP10 PARP14 PARP16 PARP3 PARP4 PARPBP PARS2 PASK PAXBP1 PAXIP1 PAXX PBDC1 PBK PBX4 PC PCBD1 PCBD2
PCBP1 PCCB PCED1A PCED1B PCGF1 PCGF3 PCGF6 PCID2 PCNT PCSK4 PCSK5 PCSK7 PDCD10 PDCD2L PDCD5 PDCD6 PDCD6IP PDCD7 PDE7B PDHA1 PDHB PDHX PDK1 PDLIM2 PDP1
PDSS1 PDSS2 PDXDC1 PDXP PDZD11 PELI1 PELI2 PEMT PEPD PET100 PEX1 PEX11A PEX11B PEX11G PEX13 PEX26 PEX3 PEX39 PEX5 PEX6 PEX7 PFDN1 PFN2 PFN4 PGAM5
PGAP1 PGAP3 PGBD4 PGD PGGT1B PGLS PGM2 PGM2L1 PGM3 PGP PHAF1 PHB1 PHB2 PHF1 PHF2 PHF20 PHF5A PHF7 PHGDH PHKA2 PHOSPHO2 PHOSPHO2-KLHL23 PHPT1 PHRF1 PHTF2
PI4KB PIAS1 PIAS2 PIAS3 PIAS4 PICK1 PIDD1 PIF1 PIGA PIGB PIGF PIGG PIGK PIGL PIGN PIGU PIGX PIGY PIH1D2 PIK3AP1 PIK3R1 PIK3R2 PIK3R4 PIKFYVE PILRB
PIN1 PIN4 PINK1 PINX1 PIP4K2B PIP4K2C PIP4P2 PITHD1 PITRM1 PKD2L2 PKMYT1 PKN1 PKN2 PKP4 PLAAT3 PLAAT4 PLAGL1 PLAGL2 PLBD2 PLCB2 PLD3 PLD6 PLEK PLEKHA3 PLEKHA8P1
PLEKHM1P1 PLEKHM3 PLEKHO1 PLGRKT PLK2 PLK4 PLRG1 PLS1 PM20D1 PM20D2 PMEL PMF1 PMF1-BGLAP PML PMM1 PMM2 PMS2 PMS2P3 PMS2P4 PMS2P5 PMVK PNPLA4 PNPT1 PNRC1 PNRC2
POC1A POFUT4 POLA1 POLD1 POLD2 POLDIP2 POLE3 POLE4 POLG POLH POLL POLR1B POLR1D POLR1E POLR1F POLR1G POLR2F POLR2H POLR2I POLR2J3 POLR2J4 POLR2K POLR2L POLR3B POLR3D
POLR3E POLR3F POLR3G POLR3H POLR3K POLRMT POM121 POM121C POMGNT2 POMP POMT2 POMZP3 PON2 POP1 POP4 POP5 POP7 POR PORCN PPARA PPAT PPCS PPDPF PPFIA1 PPFIBP1
PPHLN1 PPIB PPIE PPIEL PPIL2 PPIL6 PPM1B PPM1G PPM1J PPM1N PPP1R13L PPP1R9B PPP2CB PPP2R3B PPP2R3C PPP2R5B PPP3CB PRC1 PRDM15 PRDM8 PRDX3 PRDX4 PRDX5 PRELID3B PREP
PRH1-PRR4 PRIM2 PRIMPOL PRKAA1 PRKACA PRKACB PRKAG1 PRKAG2 PRKAR2A PRKCI PRKCSH PRKN PRKRIP1 PRMT5 PRMT6 PRMT9 PRNP PROCA1 PRORP PRORSD1P PRPF18 PRPF3 PRPF31 PRPF38A PRPF4
PRPF40A PRPS1 PRPS2 PRPSAP1 PRR11 PRR12 PRR14 PRR19 PRR34 PRR5 PRR5-ARHGAP8 PRRC1 PRRC2C PRTFDC1 PRXL2A PSCA PSKH1 PSMA8 PSMB3 PSMB5 PSMB6 PSMB7 PSMB8 PSMC4 PSMD10
PSMD13 PSMD2 PSMD3 PSMD4 PSMD8 PSME2 PSME3IP1 PSMG3 PSPH PSTPIP2 PTCD1 PTCD2 PTDSS1 PTGDR PTGER2 PTGR2 PTK2 PTOV1 PTP4A1 PTPA PTPDC1 PTPMT1 PTPN12 PTPN2 PTPN23
PTPN7 PTRH1 PTRHD1 PTS PUDP PUM2 PURG PUS3 PUS7 PUS7L PVT1 PWP2 PWWP2A PWWP2B PXMP4 PXT1 PXYLP1 PYCR2 PYROXD2 QDPR QNG1 QRSL1 QSER1 QSOX1 QTGAL
QTRT1 R3HCC1 R3HDM1 RAB11B RAB11FIP1 RAB11FIP2 RAB11FIP3 RAB12 RAB1B RAB20 RAB33B RAB35 RAB39B RAB3A RAB3GAP2 RAB40C RAB4A RAB4B RAB4B-EGLN2 RAB5A RAB5C RAB7A RAB8A RABEP2 RABGAP1
RABGAP1L RABGEF1 RABGGTA RAC1 RACGAP1 RAD1 RAD17 RAD23A RAD50 RAD51C RAD52 RAD54L RAD9A RADX RAE1 RAET1K RALB RALY RAMAC RAN RANBP2 RANBP6 RANBP9 RANGRF RAP1GAP2
RAPGEF6 RARS1 RARS2 RASA1 RASGRF2 RASSF4 RASSF7 RB1CC1 RBAK RBAK-RBAKDN RBBP4 RBBP7 RBBP8 RBBP9 RBCK1 RBFA RBM10 RBM11 RBM12B-AS1 RBM19 RBM22 RBM25 RBM34 RBM41 RBM42
RBM43 RBM48 RBM4B RBM8A RBMS2 RBMX2 RBX1 RCBTB1 RCBTB2 RCC1L RCC2 RCCD1 RCL1 RCN2 RCOR3 RECK RECQL4 RECQL5 REEP3 REEP5 RELB RELL2 RER1 RERE RETREG1
RETSAT REV3L REX1BD REXO2 RFC2 RFC3 RFC4 RFC5 RFESD RFTN1 RFWD3 RFX3 RFX5 RFXANK RGL2 RGP1 RGS1 RHEB RHEBL1 RHOB RHOT1 RHOT2 RHPN1 RIBC2 RIC3
RIDA RILPL2 RIMKLB RIN1 RINL RIPK3 RIT1 RITA1 RLF RMC1 RMND1 RMND5A RNASEH1 RND1 RND2 RNF113A RNF114 RNF121 RNF123 RNF125 RNF130 RNF135 RNF157 RNF169 RNF2
RNF216P1 RNF25 RNF26 RNF32 RNF32-DT RNF34 RNF38 RNF6 RNFT2 RNGTT RNH1 RNLS RNMT RNPEP RNU11 RNU4ATAC RNU6ATAC ROPN1L RP9 RPA1 RPAIN RPAP1 RPAP2 RPGRIP1L RPL15
RPL23AP53 RPL23AP82 RPL26L1 RPL27 RPL28 RPL32P3 RPL34 RPL7 RPL7A RPL9 RPLP0 RPN2 RPP25L RPP30 RPPH1 RPRD1B RPRD2 RPS12 RPS23 RPS25 RPS26 RPS28 RPS2P32 RPS5 RPS6
RPS6KB1 RPS6KC1 RPUSD1 RPUSD3 RPUSD4 RRAGB RRAGC RRAGD RRN3 RRN3P2 RRP12 RRP15 RRP7A RRP7BP RRP9 RSAD1 RSBN1L RSL1D1 RSL24D1 RSPH1 RSPH3 RSPH4A RSPRY1 RTF1 RTL6
RTL8A RTL8C RTN4 RTN4IP1 RTRAF RTTN RUFY1 RUNDC1 RUNDC3B RUVBL1 RWDD2A RWDD4 RXYLT1 RYBP S100A10 S100P S100PBP SAC3D1 SACK1G SAE1 SAMD10 SAMD12 SAMD15 SAMD8 SAMD9
SAMM50 SAMSN1 SAP30 SAP30BP SAP30L SAR1B SARAF SARM1 SARS2 SAV1 SAXO2 SAXO6 SAYSD1 SBDS SBDSP1 SC5D SCAF1 SCAF8 SCAMP1 SCAMP3 SCAMP4 SCAP SCARB2 SCARNA13 SCCPDH
SCFD1 SCFD2 SCLY SCMH1 SCNM1 SCPEP1 SCYL2 SDF2 SDF2L1 SDHAF1 SDHAF2 SDHAF4 SDHAP1 SDHAP2 SDHAP3 SDHD SDR42E1 SEC14L2 SEC16A SEC23IP SEC24A SEC24C SEC24D SEC61A2 SEC61G
SEH1L SELENOF SELENOK SELENOM SELENOW SEMA4F SEMA6C SEPHS1 SEPHS2 SEPSECS SEPTIN11 SEPTIN7P2 SEPTIN7P9 SERF2 SERINC3 SERPINB8 SERPINH1 SESN1 SETD2 SETD6 SETDB1 SETMAR SF3A3 SF3B2 SF3B6
SFI1 SFR1 SFSWAP SFT2D1 SFXN2 SFXN4 SFXN5 SGF29 SGO1 SGO2 SGPL1 SGSM3 SH2B1 SH3BGR SH3BP5L SH3GL1 SH3GLB1 SH3KBP1 SH3RF3 SH3YL1 SHARPIN SHB SHFL SHISA5 SHLD1
SHMT1 SHPK SHPRH SIAH1 SIAH2 SIDT1 SIDT2 SIGMAR1 SIL1 SIN3B SIPA1L3 SIRAL1 SIRT1 SIRT2 SIRT5 SIRT6 SIRT7 SKA2 SKA3 SKAP2 SKIC3 SLAMF8 SLC10A3 SLC12A2 SLC12A4
SLC16A1 SLC16A10 SLC16A13 SLC17A5 SLC18B1 SLC19A1 SLC22A5 SLC25A1 SLC25A12 SLC25A14 SLC25A16 SLC25A17 SLC25A19 SLC25A23 SLC25A24 SLC25A33 SLC25A36 SLC25A4 SLC25A42 SLC25A44 SLC25A46 SLC25A5-AS1 SLC25A6 SLC26A2 SLC26A6
SLC27A3 SLC27A4 SLC29A2 SLC2A12 SLC2A6 SLC30A1 SLC30A5 SLC30A9 SLC31A2 SLC33A1 SLC33A2 SLC35A3 SLC35A4 SLC35B4 SLC35D1 SLC35D4 SLC35E1 SLC35E2A SLC35E2B SLC35E4 SLC35F2 SLC35F5 SLC35G1 SLC35G6 SLC36A1
SLC38A10 SLC38A7 SLC38A9 SLC39A13 SLC39A14 SLC39A3 SLC39A9 SLC40A1 SLC41A1 SLC44A1 SLC46A3 SLC4A1AP SLC4A4 SLC50A1 SLC52A2 SLC60A2 SLC66A1 SLC66A3 SLC71A1 SLC71A2 SLC71A3P SLC75A1 SLC7A8 SLC9A1 SLC9A3-OT1
SLC9A6 SLC9A8 SLCO3A1 SLF1 SLFN12 SLK SLMO2-ATP5E SLX4 SMAD5 SMAP1 SMARCA4 SMARCAL1 SMARCD1 SMARCD3 SMC1A SMC1B SMC2 SMC3 SMC4 SMG1 SMG6 SMG8 SMIM11 SMIM19 SMIM20
SMIM26 SMIM29 SMIM8 SMPD2 SMPD4 SMURF2 SMYD4 SNAP47 SNAPC1 SNAPC2 SNAPC3 SNF8 SNHG11 SNHG15 SNORA10 SNORA16A SNORA17A SNORA21 SNORA6 SNORA61 SNORA7A SNORD138 SNORD18C SNORD19 SNORD1C
SNORD24 SNORD42A SNORD42B SNORD45A SNORD46 SNORD4B SNORD55 SNORD59A SNORD65 SNORD74 SNRNP25 SNRNP27 SNRNP48 SNRPB SNRPE SNRPF SNRPG SNU13 SNX13 SNX19 SNX2 SNX27 SNX29 SNX30 SNX32
SNX6 SOAT2 SOCS1 SOCS4 SOCS7 SOD2 SON SORBS1 SOS2 SOX12 SP2 SPACA9 SPAG5 SPAG5-AS1 SPAG7 SPAG9 SPAST SPATA13 SPATA2 SPATA24 SPATA32 SPATA33 SPATA4 SPATA7 SPC24
SPCS2 SPECC1L SPG21 SPG7 SPICE1 SPIDR SPIN1 SPIN2B SPIN4 SPINT2 SPMIP4 SPNS1 SPOUT1 SPPL2A SPRING1 SPRYD3 SPRYD7 SPSB2 SPSB3 SPTLC1 SPTSSA SPTY2D1 SQLE SRCAP SRD5A1
SREBF2 SRGAP3 SRP14 SRP72 SRPK2 SRR SSBP1 SSBP2 SSBP3 SSH1 SSH2 SSH3 SSNA1 SSR1 SSR2 SSR3 SSR4 SSRP1 SSU72 ST13 ST20 ST20-MTHFS ST3GAL3 ST6GALNAC3 ST6GALNAC4
ST7-OT4 ST8SIA4 STAG3L2 STAG3L3 STAG3L4 STAM STARD10 STARD3 STARD4 STARD9 STAT2 STAT3 STAU2 STBD1 STIL STIMATE STIMATE-MUSTN1 STK11 STK11IP STK25 STK26 STK36 STMN1 STMN3 STOM
STOML2 STPG2 STRADA STRBP STRN STRN4 STUB1 STX12 STX18 STX2 STX7 STX8 STYX SUCLG1 SUGP1 SUGT1 SUGT1P3 SULT1B1 SUMF1 SUMO1 SUMO2 SUMO3 SUPT20H SUPT3H SUPT6H
SUPT7L SUPV3L1 SUSD1 SUV39H1 SUZ12 SWI5 SYNGR1 SYNGR2 SYNGR4 SYNJ2 SYNJ2BP SYNJ2BP-COX16 SYP SYPL1 SYTL1 SYVN1 TAB1 TAB3 TACC3 TACO1 TADA1 TADA2A TAF13 TAF1A TAF1B
TAF1C TAF2 TAF3 TAF5 TAF5L TAF6 TAF6L TAF9B TALDO1 TAMALIN TAMM41 TANGO6 TAOK2 TAPT1 TARBP1 TARBP2 TARS1 TARS2 TASOR2 TASP1 TATDN1 TATDN3 TAX1BP1 TAX1BP3 TBC1D1
TBC1D13 TBC1D19 TBC1D2 TBC1D22A TBC1D23 TBC1D25 TBC1D5 TBC1D7 TBCC TBCD TBCE TBCK TBL2 TBL3 TBP TBX21 TBXA2R TCAF1 TCAIM TCEAL1 TCEAL3 TCEANC TCF12 TCF3 TCOF1
TCP1 TCP11L1 TCTN2 TDRD7 TDRKH TEC TEFM TEKT1 TEKT4P2 TELO2 TENT2 TENT4A TEPSIN TERF1 TESK2 TET2 TEX22 TFAM TFAP4 TFB1M TFCP2 TFE3 TFG TFPT TGS1
THAP12 THAP2 THAP3 THAP7 THAP7-AS1 THAP8 THAP9 THG1L THNSL1 THOC5 THOC6 THSD1P1 TICAM1 TIFA TIGD1 TIGD6 TIGD7 TIMELESS TIMM17A TIMM17B TIMM23 TIMM29 TIMM44 TIMM8A TIMM8B
TIMM9 TIMP1 TIPARP-AS1 TIPIN TIPRL TLE3 TLK2 TLNRD1 TLR1 TLR3 TLR6 TM2D1 TM2D3 TM9SF1 TM9SF3 TMCC2 TMCO1 TMCO6 TMED1 TMED3 TMED4 TMED5 TMED9 TMEM101 TMEM106A
TMEM106C TMEM120B TMEM127 TMEM128 TMEM129 TMEM135 TMEM138 TMEM141 TMEM143 TMEM147 TMEM14A TMEM14B TMEM154 TMEM160 TMEM161A TMEM164 TMEM167A TMEM170B TMEM177 TMEM18 TMEM183A TMEM183BP TMEM184B TMEM184C TMEM185A
TMEM186 TMEM192 TMEM203 TMEM205 TMEM208 TMEM209 TMEM219 TMEM222 TMEM230 TMEM234 TMEM244 TMEM25 TMEM256 TMEM256-PLSCR3 TMEM258 TMEM38B TMEM39A TMEM39B TMEM41A TMEM41B TMEM42 TMEM43 TMEM45B TMEM50A TMEM65
TMEM67 TMEM68 TMEM71 TMEM72-AS1 TMEM86A TMEM87A TMEM8B TMEM91 TMEM94 TMEM97 TMLHE TMPPE TMSB4Y TMT1A TMTC4 TMUB2 TMX1 TMX2 TMX2-CTNND1 TMX4 TNFAIP1 TNFSF10 TNFSF13B TNFSF4 TNKS
TNPO1 TNRC6B TNS2 TOB1 TOLLIP TOM1L2 TOMM20 TOMM22 TOMM34 TOMM40 TOMM40L TOMM5 TOMM7 TONSL TOP1MT TOP2A TOP2B TOP6BL TOPBP1 TOR1B TOR3A TOX4 TP53BP1 TP53BP2 TPD52
TPGS2 TPI1 TPP1 TPR TPRG1L TPRKB TPX2 TRAF3 TRAF3IP2-AS1 TRAF7 TRAIP TRAP1 TRAPPC1 TRAPPC12 TRAPPC13 TRAPPC2 TRAPPC2B TRAPPC2L TRAPPC4 TRAPPC5 TRAPPC9 TRIAP1 TRIM13 TRIM21 TRIM23
TRIM24 TRIM32 TRIM33 TRIM56 TRIM61 TRIM68 TRIM9 TRIP4 TRMT10A TRMT2B TRMT44 TRMT61A TRMT61B TRNAU1AP TROAP TRPM7 TRUB1 TSACC TSC1 TSC2 TSC22D1 TSC22D3 TSEN2 TSEN34 TSLIG3A
TSLIG3C TSN TSNARE1 TSPAN3 TSPAN32 TSPAN4 TSPAN6 TSPYL3 TSPYL4 TSR2 TSR3 TTBK2 TTC1 TTC12 TTC14 TTC19 TTC21A TTC21B TTC23L TTC27 TTC31 TTC33 TTC39C TTC4 TTC5
TTC8 TTF1 TTLL12 TTLL4 TTLL5 TTPAL TTYH2 TUBA1A TUBB4B TUBD1 TUBE1 TUBG2 TUBGCP4 TUFM TUFT1 TULP3 TVP23B TWNK TWSG1 TXLNA TXN2 TXNDC11 TXNDC16 TXNDC9 TXNRD3
TYK2 TYW1B TYW2 TYW5 U2AF1 U2SURP UBA6 UBAC1 UBAP1 UBAP2 UBE2D4 UBE2E2 UBE2G2 UBE2K UBE2L6 UBE2Q2P1 UBE2R2 UBE2S UBE2T UBE2V2 UBE2W UBE3B UBL5 UBL7 UBN1
UBN2 UBQLN1 UBR1 UBR2 UBR4 UBXN2A UBXN7 UBXN8 UCHL3 UCK2 UFD1 UFL1 UFSP2 UGDH UGGT1 UMODL1 UNKL UPF3B UQCC1 UQCC2 UQCC3 UQCR10 UQCRC1 URB1-DT URB2
URGCP URGCP-MRPS24 URM1 UROD UROS USE1 USO1 USP1 USP12 USP13 USP14 USP19 USP2 USP22 USP28 USP31 USP33 USP34 USP36 USP42 USP49 USP5 USP51 USP8 USP9X
USPL1 UTP14A UTP18 UTP20 UTP25 UTP3 UTP6 UVSSA UXS1 UXT VAC14 VAMP3 VAMP7 VBP1 VCF2 VDAC1 VEGFB VEZT VIRMA VKORC1 VMA12 VMA22 VNN2 VPS13A VPS13C
VPS13D VPS16 VPS18 VPS26A VPS26B VPS28 VPS33A VPS33B VPS35L VPS37C VPS41 VPS45 VPS4A VPS4B VPS53 VPS54 VRK2 VRK3 VTI1B VWA8 WASF2 WASHC2A WASHC2C WBP1L WBP2NL
WBP4 WDCP WDHD1 WDR12 WDR17 WDR18 WDR19 WDR20 WDR24 WDR27 WDR31 WDR33 WDR37 WDR4 WDR45 WDR5 WDR53 WDR59 WDR6 WDR62 WDR87 WDR93 WDSUB1 WDTC1 WFDC3
WFS1 WIPF2 WNT7A WRN WWC2 WWC2-AS2 WWOX XAB2 XPNPEP3 XPO1 XPO5 XPOT XRCC2 XRCC4 XRCC6 XRN2 XRRA1 XYLT2 YIF1A YIPF1 YIPF2 YIPF4 YIPF6 YJU2 YJU2B
YME1L1 YOD1 YPEL1 YTHDC2 YTHDF1 YWHAH YY1AP1 ZACN ZBED3 ZBED5 ZBED6 ZBED8 ZBTB1 ZBTB20 ZBTB26 ZBTB32 ZBTB34 ZBTB37 ZBTB40 ZBTB41 ZBTB45 ZBTB48 ZBTB5 ZC3H3 ZC3H6
ZC3H7B ZC3HC1 ZCCHC10 ZCCHC14 ZCCHC3 ZCCHC4 ZCCHC7 ZCCHC8 ZCCHC9 ZCRB1 ZDBF2 ZDHHC12 ZDHHC15 ZDHHC17 ZDHHC2 ZDHHC4 ZDHHC7 ZDHHC9 ZER1 ZFAND1 ZFAND4 ZFAT ZFC3H1 ZFP1 ZFP14
ZFP28 ZFP3 ZFP30 ZFP37 ZFP62 ZFP64 ZFP69B ZFP82 ZFP90 ZFPL1 ZFYVE16 ZFYVE27 ZGPAT ZHX1-C8orf76 ZIK1 ZKSCAN4 ZKSCAN7 ZMAT1 ZMAT3 ZMAT5 ZMIZ1 ZMYM1 ZMYM3 ZMYM4 ZMYM5
ZMYND12 ZMYND15 ZNF10 ZNF100 ZNF107 ZNF12 ZNF133 ZNF134 ZNF14 ZNF140 ZNF141 ZNF142 ZNF143 ZNF146 ZNF148 ZNF154 ZNF155 ZNF16 ZNF160 ZNF165 ZNF17 ZNF174 ZNF18 ZNF180 ZNF181
ZNF182 ZNF195 ZNF20 ZNF200 ZNF204P ZNF212 ZNF22 ZNF22-AS1 ZNF222 ZNF223 ZNF225 ZNF226 ZNF23 ZNF230 ZNF234 ZNF235 ZNF239 ZNF248 ZNF250 ZNF252P ZNF252P-AS1 ZNF254 ZNF256 ZNF257 ZNF26
ZNF260 ZNF263 ZNF264 ZNF266 ZNF271P ZNF281 ZNF284 ZNF286A ZNF287 ZNF304 ZNF317 ZNF318 ZNF32 ZNF321P ZNF322 ZNF324 ZNF331 ZNF333 ZNF337 ZNF33B ZNF341 ZNF347 ZNF350 ZNF354A ZNF354B
ZNF354C ZNF362 ZNF367 ZNF37A ZNF37BP ZNF382 ZNF384 ZNF391 ZNF395 ZNF398 ZNF408 ZNF41 ZNF410 ZNF416 ZNF417 ZNF419 ZNF420 ZNF425 ZNF426 ZNF429 ZNF431 ZNF432 ZNF436-AS1 ZNF438 ZNF440
ZNF442 ZNF443 ZNF444 ZNF445 ZNF446 ZNF45 ZNF460 ZNF461 ZNF468 ZNF470 ZNF471 ZNF473 ZNF473CR ZNF480 ZNF487 ZNF491 ZNF492 ZNF493 ZNF497 ZNF500 ZNF501 ZNF506 ZNF512 ZNF517 ZNF519
ZNF524 ZNF525 ZNF527 ZNF528 ZNF529 ZNF530 ZNF542P ZNF543 ZNF544 ZNF546 ZNF547 ZNF555 ZNF557 ZNF559 ZNF559-ZNF177 ZNF561 ZNF562 ZNF566 ZNF567 ZNF569 ZNF57 ZNF572 ZNF574 ZNF576 ZNF578
ZNF579 ZNF584 ZNF585A ZNF586 ZNF587 ZNF589 ZNF592 ZNF593 ZNF594 ZNF596 ZNF597 ZNF599 ZNF600 ZNF605 ZNF610 ZNF611 ZNF613 ZNF615 ZNF616 ZNF619 ZNF620 ZNF621 ZNF623 ZNF626 ZNF627
ZNF628 ZNF630 ZNF639 ZNF644 ZNF649 ZNF653 ZNF655 ZNF664 ZNF664-RFLNA ZNF667 ZNF671 ZNF674 ZNF675 ZNF677 ZNF678 ZNF680 ZNF681 ZNF684 ZNF696 ZNF7 ZNF70 ZNF701 ZNF707 ZNF71 ZNF710
ZNF714 ZNF717 ZNF721 ZNF724 ZNF737 ZNF738 ZNF74 ZNF747 ZNF749 ZNF75A ZNF75D ZNF761 ZNF763 ZNF766 ZNF77 ZNF770 ZNF773 ZNF776 ZNF777 ZNF778 ZNF780A ZNF781 ZNF785 ZNF786 ZNF789
ZNF79 ZNF793 ZNF800 ZNF808 ZNF81 ZNF813 ZNF816 ZNF816-ZNF321P ZNF823 ZNF826P ZNF83 ZNF835 ZNF836 ZNF837 ZNF841 ZNF845 ZNF846 ZNF850 ZNF879 ZNF880 ZNF92 ZNF93 ZNG1B ZPBP ZRANB3
ZSCAN21 ZSCAN26 ZSCAN30 ZSCAN32 ZSWIM1 ZSWIM3 ZSWIM4 ZSWIM5 ZSWIM7 ZW10 ZWINT ZXDA ZXDB ZZEF1
